Gene list: A2058
Species: Homo sapiens
Database: Enrichr library DepMap CRISPR GeneDependency CellLines 2023
Set type: genes whose CRISPR knockout reduces the fitness of a cancer cell line
Resource: https://depmap.org/

Genes (351):
AASDHPPT, ABHD11, ABRAXAS1, ACACA, ACTR5, ADAM11, ADAT2, ADAT3, AIFM1, AK2, ANAPC13, ANKRD49, ANKRD52, APC, APEX2, AQP7, ARF1, ARHGEF5, ARHGEF7, ARMC5, ARPC2, ASCC3, ASNS, ATP23, ATXN10,
BAP1, BARD1, BAZ1B, BRAF, BRAT1, BRCA1, BRCA2, BRD2, C17orf58, C18ORF21, C1D, C3orf38, C9orf78, CA5A, CAMLG, CARM1, CASC3, CCDC12, CCDC144A, CCDC22, CCDC43, CCDC93, CCNE1, CDIN1, CDS2,
CENPO, CENPP, CENPU, CEP55, CEP97, CHCHD3, CHD8, CHTF18, CHTF8, CHTOP, CIP2A, CIRSR, CIT, CNOT2, CNOT9, COASY, COIL, COMMD3, COXFA4, CRK, CRTC2, CTDNEP1, CUL2, CWC25, CXADR,
CXXC1, DCTN1, DDN, DDX1, DHX35, DHX40, DICER1, DIDO1, DLG5, DLST, DNAJA1, DNLZ, DPH1, DPH2, DPY30, DROSHA, DSCC1, DUSP4, E2F3, EDC4, EEF1A1, EGLN1, EIF2AK4, EIF5AL1, EIF5B,
ELF2, ELMO2, ELOF1, EMC1, EMC4, ENO1, F11R, FASN, FBLIM1, FCGR1A, FERMT2, FIS1, FOXO3, G3BP1, GCN1, GET1, GJC1, GLMN, GMNN, GOLGA8R, GOLT1B, GOT2, GPAT2, GPATCH1, GPATCH8,
GPI, GTF3C6, H2AC7, H2BC3, H3-3B, HCN2, HEMK2, HID1, HNRNPA1L2, HSD17B12, HSF1, HSP90AA1, HUS1, ILK, IMMT, IMPDH2, INTS10, INTS13, INTS14, INTS15, INTS4, IPPK, ITGAV, ITGB3, ITPK1,
JMJD6, KAT14, KATNB1, KDM8, KIF14, KIFBP, KPNA2, KRT31, KRT33A, KRT8, KRTAP10-9, KRTAP21-1, KRTAP4-3, KRTAP4-8, LAMTOR1, LAMTOR4, LCE1F, LCE2C, LENG1, LENG8, LGALS3BP, LRRC37A3, LST1, MAP2K1, MAP3K7,
MAPKAP1, MARCHF5, MARK2, MATR3, MBTPS2, MCMBP, MEAF6, MED10, MED7, METTL17, METTL23, MIMS1, MIOS, MITF, MMGT1, MPRIP, MRE11, MRPL54, MRPL58, MTFMT, MZT2A, NAA35, NACA2, NCKAP1, NDUFA2,
NDUFAF3, NFE2L3, NPEPPS, NPM1, NR2C2AP, NSMCE1, NSMCE2, NSMCE4A, NXT1, OLFML3, OR1E2, OR4C46, OR4D9, OR6C6, OR7C2, OR8A1, OXSM, PALB2, PARN, PDCD5, PDCD6IP, PDCL3, PEA15, PGP, PIK3CB,
PIK3R4, PLEKHM1, PNISR, PNKP, POLR2M, POLR3D, PPA2, PPARGC1B, PPP6C, PRAMEF18, PRDM10, PRDX2, PTK2, PTP4A1, PTTG1, PXN, PYURF, RAB7A, RAD51B, RANBP1, RAPGEF1, RASA4, RBIS, RBSN, RCC1L,
RGPD4, RHOA, RHOT1, RICTOR, RMI2, RNASEH2A, RNASEH2C, RNF168, RPL13A, RPL15, RPL21, RPL23A, RPL35A, RPL36A, RPL6, RPL7L1, RPRD1B, RPS10, RPS2, RPSA, RRAGA, RRN3, RSAD1, RTRAF, SAMD4B,
SCAF4, SFR1, SFTA2, SH3GL1, SINHCAF, SLC25A38, SLC25A41, SLC39A10, SMARCA4, SMG1, SNRNP48, SNRPA, SNRPD3, SOCS3, SOX9, SPRR1B, STAMBP, STARD7, STT3A, SUMO2, TACC3, TADA2A, TADA3, TAF13, TDP2,
TFAP2A, THAP12, THOC6, TIAL1, TLN1, TMSB10, TNPO1, TOMM70, TPRKB, TRMT6, TRMT61A, TSC22D2, TSEN34, TSLIG3B, TXNRD1, TYW1B, UBA6, UBB, UBE2Q1, UBE2S, UBE4B, UBIAD1, UFC1, USP1, UTP14A,
VCL, VDAC2, VEZT, VPS29, VPS45, VTI1B, WAPL, WARS2, WDR36, WDR48, WDR70, WDR73, WDTC1, WWTR1, XRCC1, XRCC2, XRCC4, YEATS2, YWHAZ, ZC3H10, ZEB2, ZNF236, ZNF273, ZNHIT1, ZRANB2,
ZZZ3
